Organism: Nakaseomyces glabratus CBS 138
Source: Gene Ontology annotations
Aspect: molecular function
Evidence codes: IEA electronic annotation

Genes annotated directly (2):
- CAGL0C05423g: enables, IEA
- CAGL0J03256g: enables, IEA

GO term: MAP kinase tyrosine phosphatase activity
Catalysis of the reaction: MAP kinase tyrosine phosphate + H2O = MAP kinase tyrosine + phosphate.
Identifier: GO:0033550
Synonyms: tyrosine-specific MAP kinase phosphatase activity
Parent terms: is a protein tyrosine phosphatase activity; is a MAP kinase phosphatase activity
